# Macrophage, Pancreas, Pancreatic Cancer

Organism: Homo sapiens
Source: CellMarker 2.0
Tissue: Pancreas
Condition: Pancreatic Cancer

Marker genes (7):
- CD14 (CD14 molecule): experiment (PMID 34890551)
- CD163 (CD163 molecule): review (PMID 33653818)
- CD68 (CD68 molecule): experiment (PMID 34890551); review (PMID 33653818)
- CD86 (CD86 molecule): review (PMID 33653818)
- MRC1 (mannose receptor C-type 1): reported as CD206; review (PMID 33653818)
- FCGR3A (Fc gamma receptor IIIa): experiment (PMID 34890551)
- IRF5 (interferon regulatory factor 5): review (PMID 33653818)

Cell Ontology: CL:0000235
Papers: Refining the Molecular Framework for Pancreatic Cancer with Single-cell and Spatial Technologies. Clinical cancer research : an official journal of the American Association for 2021 (PMID 33653818) | Microenvironment drives cell state, plasticity, and drug response in pancreatic cancer. Cell 2021 (PMID 34890551)
